GO term: ribosome localization
Species: Saccharomyces cerevisiae S288C
Database: Gene Ontology annotations
Description: A process in which a ribosome is transported to, and/or maintained in, a specific location.
Identifier: GO:0033750
Parent terms: is a organelle localization
Child terms with annotated genes: ribosomal subunit export from nucleus (67)
Aspect: biological process
Evidence codes: IMP mutant phenotype

Genes annotated directly (1):
- OM14 (Om14p): involved in, IMP PMID:25487825

Further genes annotated to more specific terms (67):
- LTV1 (ribosome biogenesis protein LTV1)
- RPS2 (40S ribosomal protein uS5 RPS2)
- RPS10A (40S ribosomal protein eS10 RPS10A)
- NUP120 (Nup120p)
- RPL40B (ubiquitin-60S ribosomal protein eL40 RPL40B fusion protein)
- RPF1 (rRNA-binding ribosome biosynthesis protein RPF1)
- NIC96 (linker nucleoporin NIC96)
- LSG1 (ribosome biogenesis GTPase LSG1)
- NUP85 (Nup85p)
- GSP1 (Ran GTPase GSP1)
- ARX1 (putative hydrolase)
- RPL40A (ubiquitin-60S ribosomal protein eL40 RPL40A fusion protein)
- SLX9 (Slx9p)
- NUP82 (linker nucleoporin NUP82)
- MTR2 (Mtr2p)
- RPS10B (40S ribosomal protein eS10 RPS10B)
- BUD23 (18S rRNA (guanine1575-N7)-methyltransferase)
- NOG1 (putative GTPase NOG1)
- YRB2 (Yrb2p)
- NOP53 (Nop53p)
- LOC1 (Loc1p)
- RPS26B (40S ribosomal protein eS26 RPS26B)
- NUP49 (FG-nucleoporin NUP49)
- SRM1 (Ran guanyl-nucleotide exchange factor)
- SDA1 (Sda1p)
- RPS0A (40S ribosomal protein uS2 RPS0A)
- BUD20 (Bud20p)
- RPS5 (40S ribosomal protein uS7 RPS5)
- JJJ1 (Jjj1p)
- RPS26A (40S ribosomal protein eS26 RPS26A)
- RPS28A (40S ribosomal protein eS28 RPS28A)
- RPS15 (40S ribosomal protein uS19 RPS15)
- RRS1 (ribosome biogenesis protein RRS1)
- MEX67 (Mex67p)
- RIX7 (putative AAA family ATPase RIX7)
- RPS28B (40S ribosomal protein eS28 RPS28B)
- ECM1 (Ecm1p)
- NUP159 (FG-nucleoporin NUP159)
- YAR1 (Yar1p)
- ARB1 (ATP-binding cassette family ATPase ARB1)
- RPL1B (60S ribosomal protein uL1 RPL1B)
- SSB2 (Hsp70 family ATPase SSB2)
- RPL1A (60S ribosomal protein uL1 RPL1A)
- CRM1 (exportin CRM1)
- RPS0B (40S ribosomal protein uS2 RPS0B)
- RLI1 (Fe-S cluster-binding ribosome biosynthesis protein)
- GSP2 (Ran GTPase GSP2)
- MRT4 (ribosome assembly factor MRT4)
- NUP116 (FG-nucleoporin NUP116)
- PNO1 (Pno1p)
- RPS19B (40S ribosomal protein eS19 RPS19B)
- NOP9 (RNA-binding RNA processing protein NOP9)
- RPS18B (40S ribosomal protein uS13 RPS18B)
- RPS18A (40S ribosomal protein uS13 RPS18A)
- NUG1 (RNA-binding GTPase NUG1)
- TIF6 (translation initiation factor 6)
- NSP1 (FG-nucleoporin NSP1)
- BCP1 (protein-transporting protein BCP1)
- RPS19A (40S ribosomal protein eS19 RPS19A)
- NMD3 (ribosome-binding protein NMD3)
- NOG2 (putative GTPase NOG2)
- SSB1 (Hsp70 family ATPase SSB1)
- ZUO1 (zuotin)
- RPS3 (40S ribosomal protein uS3 RPS3)
- YVH1 (tyrosine protein phosphatase YVH1)
- NUP1 (FG-nucleoporin NUP1)
- RNA1 (GTPase-activating protein RNA1)
